Organism: Rattus norvegicus
Source: Gene Ontology annotations
Aspect: biological process
Evidence codes: IBA biological aspect of ancestor; IEA electronic annotation; ISO sequence orthology; ISS sequence or structural similarity

Genes annotated directly (5):
- Tsku (tsukushi, small leucine rich proteoglycan): involved in, ISS; ISO
- Clic5 (CLIC family member 5): involved in, ISO
- Grxcr1 (glutaredoxin and cysteine rich domain containing 1): involved in, IBA; IEA; ISO
- Ush1c (USH1 protein network component harmonin): acts upstream of or within, ISO | involved in, IBA
- Whrn (whirlin): involved in, ISS; ISO

Genes annotated directly: acts upstream of or within, ISO (28):
Adgrv1 Alms1 Cdh23 Cecr2 Cthrc1 Fat4 Grxcr2 Hes1 Hes5 Hey1 Ift20 Ift27 Ift88 Kif3a Minar2 Mks1 Myo7a Otog Otogl Pcdh15 Scrib Sdc4 Strc Trip11 Tshr
Ttc8 Ush1g Vangl2

Further genes annotated to more specific terms (18):
- Tecta (tectorin alpha)
- Pjvk (pejvakin)
- Ankrd24 (ankyrin repeat domain 24)
- Myo3a (myosin IIIA)
- Nherf1 (NHERF family PDZ scaffold protein 1)
- Pdzd7 (PDZ domain containing 7)
- Atp2b2 (ATPase plasma membrane Ca2+ transporting 2)
- Pls1 (plastin 1)
- Clrn1 (clarin 1)
- Sod1 (superoxide dismutase 1)
- Myo3b (myosin IIIB)
- Triobp (TRIO and F-actin binding protein)
- Elmod3 (ELMO domain containing 3)
- Lhfpl5 (LHFPL tetraspan subfamily member 5)
- Tprn (taperin)
- Clrn2 (clarin 2)
- Rest (RE1-silencing transcription factor)
- Ripor2 (RHO family interacting cell polarization regulator 2)

GO term: inner ear receptor cell stereocilium organization
A process that is carried out at the cellular level which results in the assembly, arrangement of constituent parts, or disassembly of a stereocilium. A stereocilium is an actin-based protrusion from the apical surface of inner ear receptor cells.
Identifier: GO:0060122
Synonyms: inner ear hair cell receptor stereocilium organization; inner ear receptor stereocilium organisation
Parent terms: is a neuron projection development; part of inner ear receptor cell development
Child terms with annotated genes: auditory receptor cell stereocilium organization (25); vestibular receptor cell stereocilium organization (1); stereocilium maintenance (4)
